Set: G06110VR
Species: Homo sapiens
Database: Harmonizome dataset GlyGen Glycosylated Proteins
Link: https://glygen.org/glycan/G06110VR
Set type: glycan
Association: protein-ligand (chemical) associations curated from protein association studies
Measurement: association by literature curation

Genes (296):
A2M ACE2 ACP2 ADAM10 ADAM9 ADGRG1 ADGRL2 AGA AGRN ALCAM AMIGO2 ANGPTL2 ANPEP AOC2 AOC3 APMAP APOB APOD ARSA ASAH1 ASPH ATRN AZGP1 BACE1 BCAT2
BST1 C2 C3 C4A C4B C7 CALR CALU CD109 CD14 CD2 CD4 CD40LG CD47 CDCP1 CEACAM1 CEACAM5 CEACAM8 CEL CELSR2 CERS2 CERS4 CFB CGA CILP
CLIP1 CLPTM1 CLPTM1L CLU CNPY3 COL12A1 COL1A1 COL1A2 COL3A1 COL5A1 COL5A2 COL6A1 COL6A2 COLGALT1 CPA3 CPD CPE CPVL CPXM2 CREG1 CRELD2 CRTAP CSN1S1 CTBS CTSA
CTSC CTSD CTSL CTSZ DCN DPP7 DPY19L4 DSC2 ECE1 EFEMP2 EFNA1 EFNA5 EGFR ELAPOR1 ENTPD2 EPCAM EPHB3 EPX ERBB3 ERLIN1 ERLIN2 ERO1A F3 F8 FBN1
FBN2 FBN3 FGL2 FKBP10 FKBP9 FN1 FUCA1 FUCA2 GAA GALNS GGH GLA GLB1 GNS GOLGA4 GP2 GPNMB GUSB GZMH HEXB HLA-DRA HSP90B1 HSPG2 HYOU1 IDUA
IFI30 IFNG IGF2R IGHA1 IGHA2 IGHD IGHE IGHG1 IGHG2 IGHG3 IGHG4 IGHM IGSF3 IGSF8 ITGA2 ITGA3 ITGA5 ITGA6 ITGAM ITGAV ITGB1 ITGB5 ITIH2 ITIH4 ITM2B
KERA KLK3 LAIR1 LAMA4 LAMA5 LAMB1 LAMB2 LAMC1 LAMC2 LAMP1 LAMP2 LGALS3BP LGMN LRP1 LRP1B LRP2 LRPAP1 LTF LUM M6PR MAGEA2 MAN2B1 MANBA MELTF MERTK
MFAP4 MFGE8 MIA3 MOGS MPO MPZL1 MRC2 MUC5B MXRA5 NAAA NAGA NAGLU NCAN NCEH1 NCLN NFASC NOMO1 NOMO2 NOMO3 NPC2 NRCAM NTRK2 NUP210 OGFOD3 OLFM4
OLFML1 OLFML3 OS9 P3H1 P4HA1 PAEP PAPPA PCYOX1 PHOX2A PIGR PIGS PIGT PLA2G15 PLAT PLBD1 PLBD2 PLD3 PLG PLOD1 PLOD2 PLOD3 PLXNB2 POFUT1 POGLUT2 POGLUT3
PON2 POSTN PPT1 PRG4 PRKCSH PSAP PTGS2 PTK7 PTPRC PTPRK PTTG1IP PXDN RCAN1 RCAN3 REN RNASET2 RPN2 SCGB2A2 SEL1L SEMA3C SERPINA3 SERPINH1 SFRP4 SGCE SIGLEC5
SIGLEC7 SIGLEC8 SLC1A5 SLC44A1 SLC4A1 SLIT1 SORL1 SPON1 SSR1 SSR2 ST14 ST3GAL2 STAB1 STS SUCO SULF1 SULF2 SUMF1 SUN2 SUSD2 SYPL1 TACSTD2 TFRC TG TGFB2
THBS1 THBS2 THSD4 TMEM106B TMEM245 TMX3 TNC TNN TOR1A TPP1 TPSAB1 TSPAN1 TSPAN3 UGGT1 UGT8 UMOD VASN VTCN1 VTN WFDC2 WFS1
